Patagonotothen tessellata: curated Gene Ontology annotations
Source: UniProt-GOA
Evidence codes: ISS sequence or structural similarity

L-lactate dehydrogenase (NAD+) activity (molecular function, GO:0004459)
- ldha (L-lactate dehydrogenase A chain): enables, ISS
